Organism: Homo sapiens
Source: miEAA, miRPathDB GO Biological process mature

microRNAs (2):
- hsa-miR-21-5p
- hsa-miR-222-3p

microRNA set: negative regulation of vascular smooth muscle contraction
